# MP:0003207 decreased cellular sensitivity to gamma-irradiation

Organism: Mus musculus
Source: Enrichr library MGI Mammalian Phenotype 2017
Set type: genes associated with a phenotype

Genes (17):
- Atm (ataxia telangiectasia mutated)
- Bbc3 (BCL2 binding component 3)
- Casp9 (caspase 9)
- Chek2 (checkpoint kinase 2)
- Cul9 (cullin 9)
- Cycs (cytochrome c, somatic)
- Gpx1 (glutathione peroxidase 1)
- Hells (helicase, lymphoid specific)
- Hint1 (histidine triad nucleotide binding protein 1)
- Map2k6 (mitogen-activated protein kinase kinase 6)
- Mdm4 (MDM4 regulator of p53)
- Ndrg1 (N-myc downstream regulated gene 1)
- Per2 (period circadian clock 2)
- Perp (PERP, TP53 apoptosis effector)
- Ptpn6 (protein tyrosine phosphatase, non-receptor type 6)
- Rad51d (RAD51 paralog D)
- TNFRSF10A
